microRNA set: RNA stabilization
Species: Homo sapiens
Database: miEAA, miRPathDB GO Biological process mature

microRNAs (11):
hsa-miR-125a-5p hsa-miR-133a-5p hsa-miR-149-5p hsa-miR-19a-3p hsa-miR-30a-5p hsa-miR-410-3p hsa-miR-4278 hsa-miR-615-3p hsa-miR-625-3p hsa-miR-744-5p hsa-miR-877-3p
